Gene set: NRG4
Species: Homo sapiens
Database: Harmonizome dataset Pathway Commons Protein-Protein Interactions
Description: neuregulin 4. The neuregulins, including NRG4, activate type-1 growth factor receptors (see EGFR; MIM 131550) to initiating cell-to-cell signaling through tyrosine phosphorylation (Harari et al., 1999 [PubMed 10348342]).[supplied by OMIM, Mar 2008] (NCBI Entrez Gene Database, 145957)
Link: http://www.ncbi.nlm.nih.gov/gene/145957
Set type: interacting protein
Association: protein-protein associations from low-throughput or high-throughput protein-protein interaction data
Measurement: association by data aggregation

Genes (100):
- ABI1 (abl interactor 1)
- ABI2 (abl interactor 2)
- ADAM17 (ADAM metallopeptidase domain 17)
- AKT1 (AKT serine/threonine kinase 1)
- AKT2 (AKT serine/threonine kinase 2)
- AKT3 (AKT serine/threonine kinase 3)
- BAIAP2 (BAR/IMD domain containing adaptor protein 2)
- BCR (BCR activator of RhoGEF and GTPase)
- BRK1 (BRICK1 subunit of SCAR/WAVE actin nucleating complex)
- BTK (Bruton tyrosine kinase)
- CD247 (CD247 molecule)
- CD28 (CD28 molecule)
- CD3G (CD3 gamma subunit of T-cell receptor complex)
- CD80 (CD80 molecule)
- CD86 (CD86 molecule)
- CEP43 (centrosomal protein 43)
- CNTRL (centriolin)
- CPSF6 (cleavage and polyadenylation specific factor 6)
- CREB3 (cAMP responsive element binding protein 3)
- CUX1 (cut like homeobox 1)
- CYFIP2 (cytoplasmic FMR1 interacting protein 2)
- EGFR (epidermal growth factor receptor)
- ERBB2 (erb-b2 receptor tyrosine kinase 2)
- ERBB3 (erb-b2 receptor tyrosine kinase 3)
- ERBB4 (erb-b2 receptor tyrosine kinase 4)
- FATE1 (fetal and adult testis expressed 1)
- FCGR1A (Fc gamma receptor Ia)
- FCGR2A (Fc gamma receptor IIa)
- FCGR3A (Fc gamma receptor IIIa)
- FGF1 (fibroblast growth factor 1)
- FGF10 (fibroblast growth factor 10)
- FGF16 (fibroblast growth factor 16)
- FGF17 (fibroblast growth factor 17)
- FGF18 (fibroblast growth factor 18)
- FGF19 (fibroblast growth factor 19)
- FGF2 (fibroblast growth factor 2)
- FGF20 (fibroblast growth factor 20)
- FGF22 (fibroblast growth factor 22)
- FGF23 (fibroblast growth factor 23)
- FGF3 (fibroblast growth factor 3)
- FGF4 (fibroblast growth factor 4)
- FGF5 (fibroblast growth factor 5)
- FGF6 (fibroblast growth factor 6)
- FGF7 (fibroblast growth factor 7)
- FGF8 (fibroblast growth factor 8)
- FGF9 (fibroblast growth factor 9)
- FGFR1 (fibroblast growth factor receptor 1)
- FGFR1OP2 (FGFR1 oncogene partner 2)
- FGFR2 (fibroblast growth factor receptor 2)
- FGFR3 (fibroblast growth factor receptor 3)
- FGFR4 (fibroblast growth factor receptor 4)
- FYN (FYN proto-oncogene, Src family tyrosine kinase)
- GAB1 (GRB2 associated binding protein 1)
- GAB2 (GRB2 associated binding protein 2)
- GRAP2 (GRB2 related adaptor protein 2)
- GRB2 (growth factor receptor bound protein 2)
- HRAS (HRas proto-oncogene, GTPase)
- IGHG1 (immunoglobulin heavy constant gamma 1 (G1m marker))
- IGHG2 (immunoglobulin heavy constant gamma 2 (G2m marker))
- IGHG3 (immunoglobulin heavy constant gamma 3 (G3m marker))
- IGHG4 (immunoglobulin heavy constant gamma 4 (G4m marker))
- IGKC (immunoglobulin kappa constant)
- IGKV1-5 (immunoglobulin kappa variable 1-5)
- IGKV4-1 (immunoglobulin kappa variable 4-1)
- IGLC1 (immunoglobulin lambda constant 1)
- IGLC2 (immunoglobulin lambda constant 2)
- IGLC3 (immunoglobulin lambda constant 3 (Kern-Oz+ marker))
- IGLC6 (immunoglobulin lambda constant 6)
- ITK (IL2 inducible T cell kinase)
- KL (klotho)
- KLB (klotho beta)
- KRAS (KRas proto-oncogene, GTPase)
- LAT (linker for activation of T cells)
- LAT2 (linker for activation of T cells family member 2)
- LCK (LCK proto-oncogene, Src family tyrosine kinase)
- LCP2 (lymphocyte cytosolic protein 2)
- LRRFIP1 (LRR binding FLII interacting protein 1)
- MYO18A (myosin XVIIIA)
- NCKAP1 (NCK associated protein 1)
- NRAS (NRAS proto-oncogene, GTPase)
- PDPK1 (3-phosphoinositide dependent protein kinase 1)
- PLCG1 (phospholipase C gamma 1)
- PLCG2 (phospholipase C gamma 2)
- RAC1 (Rac family small GTPase 1)
- RHOA (ras homolog family member A)
- SHC1 (SHC adaptor protein 1)
- SOS1 (SOS Ras/Rac guanine nucleotide exchange factor 1)
- SRC (SRC proto-oncogene, non-receptor tyrosine kinase)
- SYK (spleen associated tyrosine kinase)
- TEC (tec protein tyrosine kinase)
- TRIM24 (tripartite motif containing 24)
- TXK (TXK tyrosine kinase)
- VAV1 (vav guanine nucleotide exchange factor 1)
- VAV2 (vav guanine nucleotide exchange factor 2)
- VAV3 (vav guanine nucleotide exchange factor 3)
- WASF1 (WASP family member 1)
- WASF2 (WASP family member 2)
- WASF3 (WASP family member 3)
- YES1 (YES proto-oncogene 1, Src family tyrosine kinase)
- ZMYM2 (zinc finger MYM-type containing 2)
